# regulation of smooth muscle contraction

Organism: Homo sapiens
Source: Gene Ontology annotations
Aspect: biological process
Evidence codes: IBA biological aspect of ancestor; IEA electronic annotation; ISS sequence or structural similarity; NAS non-traceable author statement; TAS traceable author statement

Any process that modulates the frequency, rate or extent of smooth muscle contraction.

Genes annotated directly (10):
- DAPK3 (death associated protein kinase 3): involved in, TAS
- CHRM2 (cholinergic receptor muscarinic 2): involved in, IBA
- MIR145 (microRNA 145): involved in, ISS (occurs in aorta)
- NMUR2 (neuromedin U receptor 2): involved in, NAS PMID:10887190
- CNN1 (calponin 1): involved in, TAS PMID:14550641
- CAV1 (caveolin 1): involved in, ISS
- MIR143 (microRNA 143): involved in, ISS (occurs in aorta)
- CHRM3 (cholinergic receptor muscarinic 3): involved in, IBA
- KCNB2 (potassium voltage-gated channel subfamily B member 2): involved in, TAS PMID:9612272
- CHRNA3 (cholinergic receptor nicotinic alpha 3 subunit): involved in, ISS

Genes annotated directly: involved in, IEA (7):
ADRA2A, ADRA2B, ADRA2C, ADRB2, NMU, TACR2, TNNI3

Further genes annotated to more specific terms (39):
- ABAT (4-aminobutyrate aminotransferase)
- ADRA1A (adrenoceptor alpha 1A)
- ADRB3 (adrenoceptor beta 3)
- ATP2B1 (ATPase plasma membrane Ca2+ transporting 1)
- CALCA (calcitonin related polypeptide alpha)
- CALHM5 (calcium homeostasis modulator family member 5)
- CTTN (cortactin)
- DOCK4 (dedicator of cytokinesis 4)
- DOCK5 (dedicator of cytokinesis 5)
- EDN1 (endothelin 1)
- EDN2 (endothelin 2)
- EDN3 (endothelin 3)
- F2R (coagulation factor II thrombin receptor)
- GHRL (ghrelin and obestatin prepropeptide)
- GHSR (growth hormone secretagogue receptor)
- GPER1 (G protein-coupled estrogen receptor 1)
- INS (insulin)
- ITGA2 (integrin subunit alpha 2)
- KIT (KIT proto-oncogene, receptor tyrosine kinase)
- MAP2K1 (mitogen-activated protein kinase kinase 1)
- MIR153-1 (microRNA 153-1)
- MIR21 (microRNA 21)
- MYLK (myosin light chain kinase)
- MYOCD (myocardin)
- OXGR1 (oxoglutarate receptor 1)
- OXT (oxytocin/neurophysin I prepropeptide)
- OXTR (oxytocin receptor)
- PRKG1 (protein kinase cGMP-dependent 1)
- PROK2 (prokineticin 2)
- RGS2 (regulator of G protein signaling 2)
- SETD3 (SET domain containing 3, actin N3(tau)-histidine methyltransferase)
- SOD1 (superoxide dismutase 1)
- SPHK1 (sphingosine kinase 1)
- SPX (spexin hormone)
- SRF (serum response factor)
- STUB1 (STIP1 homology and U-box containing protein 1)
- TACR1 (tachykinin receptor 1)
- TACR3 (tachykinin receptor 3)
- ZDHHC21 (zDHHC palmitoyltransferase 21)

Identifier: GO:0006940
Parent terms: is a regulation of muscle contraction
Regulates: regulates smooth muscle contraction
Child terms with annotated genes: regulation of vascular associated smooth muscle contraction (11); regulation of hindgut contraction (2); negative regulation of smooth muscle contraction (11); positive regulation of smooth muscle contraction (28); regulation of uterine smooth muscle contraction (10); regulation of gastro-intestinal system smooth muscle contraction (5)
